Abnormal Vision MP:0002090
Mus musculus, Enrichr library MGI Mammalian Phenotype Level 4 2024

Set type: genes associated with a phenotype
Resource: http://www.informatics.jax.org/

Genes (43):
Tyr, Egr1, Opn1mw, Rho, Rbp4, Cacna1f, Agpat3, Trpm1, Bfsp2, Gja10, Optn, Crhr1, Zscan10, Tenm2, Ndufs4, Cerkl, Rp2, Cyp7a1, Tmem218, Drd1, Erc2, Ncam1, Plcb4, Nxnl1, Lrp5,
Cln5, Elovl4, Hexa, Dnajc5, Slc6a6, Taco1, Fscn2, Enkd1, Drd4, Ntrk2, Lrit3, Fam161a, Opa1, Opa3, Lpcat1, Dnase2b, Fgf9, Adgrv1
